Organism: Mus musculus
Source: miEAA, miRBase Seed family mature

microRNAs (1):
mmu-miR-7090-5p

microRNA set: CUCAGAG
